MIDEAS (Homo sapiens): relations recorded in MSigDB transcription factor motif sets

MIDEAS has its expression controlled by AHR; AR; BACH1; BACH2; CEBPA; CEBPB; CEBPD; DBP; DDIT3; ELF1; ELF2; ESRRA; ETS1; ETS2; ETV7; FOXA1; FOXI1; FOXJ1; FOXN1; FOXO3; FOXO4; GABPA; GABPB2; GATA4; HLF.
MIDEAS has its expression controlled by HNF1A; JUN; KAT2B; LEF1; MAF; MAX; MAZ; MYB; MYC; NFE2L2; NR3C1; PAX2; PITX2; POU3F1; REL; RELA; RXRB; SF1; STAT4; TCF4; TFAP4; TFCP2; ZEB1.